Organism: Mus musculus
Source: NCI-Nature Pathway Interaction Database, Enrichment Map gene sets
Note: members projected from human orthologs

Genes (62):
Btrc, Chd3, Chd4, Crebbp, Ep300, Fkbp3, Gata1, Gata2, Gatad2a, Gatad2b, Hdac1, Hdac10, Hdac11, Hdac2, Hdac3, Hdac4, Hdac5, Hdac6, Hdac7, Hdac8, Hdac9, Kat2b, Max, Mbd2, Mbd3,
Mta2, Mxd1, Ncor1, Ncor2, Nfkb1, Nfkbia, Nr2c1, Pparg, Prkaca, Prmt5, Ran, Ranbp2, Rbbp4, Rbbp7, Rela, Sap18b, Sap30, Sin3a, Sin3b, Sirt1, Sirt2, Sirt3, Sirt4, Sirt5, Sirt6,
Sirt7, Smad7, Smg5, Smurf1, Stat3, Tfcp2, Tnf, Tnfrsf1a, Ube2i, Wdr77, Yy1, Zfpm1

Pathway: Signaling events mediated by HDAC Class I
